Organism: Bos taurus
Source: Gene Ontology annotations
Aspect: cellular component
Evidence codes: IBA biological aspect of ancestor; IEA electronic annotation; ISS sequence or structural similarity

Genes annotated directly (2):
- CDIP1 (cell death inducing p53 target 1): is active in, IBA | located in, ISS
- LITAF (lipopolysaccharide induced TNF factor): located in, IEA

GO term: cytoplasmic side of late endosome membrane
The leaflet of the late endosome membrane that faces the cytoplasm, including any protein embedded in, attached to, or peripherally associated with it.
Identifier: GO:0098560
Synonyms: external leaflet of late endosome membrane; external side of late endosome membrane
Parent terms: is a cytoplasmic side of endosome membrane; part of late endosome membrane
